microRNA set: VEPH1
Species: Homo sapiens
Database: miEAA, NPInter precursor

microRNAs (4):
hsa-mir-107, hsa-mir-196a-2, hsa-mir-216b, hsa-mir-98
